Daap
Caenorhabditis elegans, Alliance of Genome Resources curated wild-type expression

embryonic cell

Identifier: WBbt:0006525
Parent terms: is a embryonic cell

Genes expressed here (3):
- fkh-2 (Forkhead box protein fkh-2): (Nematoda Life Stage, in situ reporter) PMID:11044397
- pal-1 (Homeobox protein pal-1): (Nematoda Life Stage, immunohistochemistry) PMID:11133155
- pes-1 (Forkhead box protein pes-1): (Nematoda Life Stage, in situ reporter) PMID:8162851
